Organism: Aspergillus nidulans FGSC A4
Source: Gene Ontology annotations
Aspect: biological process
Evidence codes: IBA biological aspect of ancestor; IEA electronic annotation

Genes annotated directly (4):
- ANIA_01486 (ribonuclease P subunit p30 family protein): involved in, IBA; IEA
- ANIA_09406: involved in, IBA; IEA
- ANIA_08255 (uncharacterized protein): involved in, IBA
- ANIA_02252 (uncharacterized protein): involved in, IBA; IEA

Genes annotated directly: involved in, IEA (17):
- trm8
- ANIA_10719 (U4/U6-U5 snRNP complex subunit LSM6)
- ANIA_02967 (tRNA-dihydrouridine(20) synthase (NAD(+)))
- LSM4
- ANIA_00956 (tRNA-dihydrouridine synthase family protein)
- ANIA_00141
- ANIA_00767 (putative small nuclear ribonucleoprotein (LSM7))
- ANIA_00502 (flavodoxin and radical SAM domain protein)
- ANIA_10450
- ANIA_00114
- ANIA_00189 (RNase P/RNase MRP complex subunit)
- ANIA_06577
- dus3
- ANIA_01751
- ANIA_00804
- ANIA_02437 (Rpp14/Pop5 family protein)
- ANIA_00951 (tRNase Z)

Further genes annotated to more specific terms (62):
ANIA_00072, ANIA_00130, ANIA_00190, ANIA_00191, ANIA_00247, ANIA_00450, ANIA_00757, ANIA_00984, ANIA_01296, ANIA_02294, ANIA_02451, ANIA_02499, ANIA_02508, ANIA_02971, ANIA_03170, ANIA_03603, ANIA_03652, ANIA_04067, ANIA_04093, ANIA_04631, ANIA_04714, ANIA_04786, ANIA_04889, ANIA_05119, ANIA_05215,
ANIA_05738, ANIA_06088, ANIA_06165, ANIA_06349, ANIA_06522, ANIA_06604, ANIA_07028, ANIA_07709, ANIA_08214, ANIA_08780, ANIA_08867, ANIA_10304, ANIA_10353, ANIA_10395, ANIA_10551, ANIA_10567, ANIA_10721, ANIA_10771, ANIA_10784, ANIA_10832, ANIA_10924, cbr1, cia1, clp1, dph3,
kae1, nbp35, ncs2, ppm2, sitA, trm10, trm44, trm5, trm6, trm61, trm82, uba4

GO term: tRNA processing
The process in which a pre-tRNA molecule is converted to a mature tRNA, ready for addition of an aminoacyl group.
Identifier: GO:0008033
Synonyms: tRNA maturation
Parent terms: is a RNA processing; is a tRNA metabolic process
Child terms with annotated genes: tRNA splicing, via endonucleolytic cleavage and ligation (7); tRNA modification (62); tRNA 3'-end processing (2); mitochondrial tRNA processing (7); tRNA 5'-end processing (8)
